PIN1 (peptidylprolyl cis/trans isomerase, NIMA-interacting 1)
Homo sapiens, ChEA3 tissue library, circulatory

Content: genes co-expressed with the factor in samples of this tissue

Co-expressed genes (300):
SSNA1, NDUFS8, TRADD, NUBP2, MRPL41, DGCR6L, MRPL28, BAD, STUB1, CHLSN, DCXR, TBCB, ZDHHC12, CLPP, RBM42, MRPS34, CDK5, MTX1, CCDC124, TSR3, DDT, BBLN, NDUFB11, THAP4, AAMP,
GPS1, MZT2B, FAM174C, TSEN34, COMTD1, APRT, MRPL43, CLTB, CCNQ, ATG4B, TSPAN17, AURKAIP1, MRPL38, SDHAF1, POLR2E, BCAT2, FAM50A, LSM4, TMUB1, NDUFV1, MRPL4, GFUS, SLC25A39, TMED1, MIF,
PPCDC, YDJC, SMPD2, GCAT, SF3B5, GRHPR, COMMD5, ISOC2, KCTD17, ZFPL1, TSPO, CHCHD2, CD320, FDX2, GNB2, MYG1, IKBKG, TEX264, CDC34, PAXX, NELFB, PTGES2, GUK1, ZGPAT, DDRGK1,
OVCA2, EIF6, RNF25, IRF3, MPG, ANTKMT, EDF1, CCDC22, CPTP, YIF1B, PRDX5, NAA10, PMVK, COX8A, NDUFAF8, SCO2, AKR7A2, BRMS1, ERCC1, HRAS, CCM2, MRPL12, RPS19BP1, METTL26, TWF2,
MLST8, PMPCA, PSMD8, SIRT6, R3HCC1, SHARPIN, FPGS, WDR18, SNF8, MCAT, DDX49, OTUB1, SURF1, NMRAL1, TRABD, ABCB8, RPUSD3, AP2S1, NDUFB7, NTMT1, UCK1, BCL7C, NELFE, SLC25A1, LRFN4,
FLYWCH2, DCTN3, RPP25L, ECE2, SLC75A1, SLX9, ESS2, INO80E, PSMB4, COPE, RPS6KB2, PHB1, SLC25A11, KATNB1, IDH3G, ARL16, TARBP2, QTRT1, MSRB1, CENPT, ENDOG, PPP1R35, DEF8, ATP6V0E2, EOLA2,
UNC119, ZNF511, AUP1, MTG1, CIAO2B, TMEM177, COMMD9, UBAC1, SPR, NME2, MBLAC1, WDR46, POLR2J, TMEM222, TMEM161A, ADISSP, GPKOW, UBL4A, MRPS2, PPP1CA, ALDH4A1, MAP2K2, PUF60, RASSF7, HINT2,
JOSD2, ZNHIT2, DOHH, EIF3K, ATG101, FASTK, IMPDH1, DNTTIP1, ATP5F1D, SLC39A3, TMEM147, THAP7, PRADC1, PEX14, AGTRAP, PXMP2, NAT14, ATP6V0D1, ZNF787, TMEM11, STK11IP, EIF3G, FKBP1B, HDHD5, COA4,
GEMIN7, ARPC1B, PSMD3, RNF126, CXXC1, EMC8, MAF1, FKBPL, C8orf82, PPP1R14B, PRPF31, NPRL2, NDUFA11, NTHL1, RNF181, SLC61A1, NT5C3B, SAC3D1, SLC66A2, UQCRC1, ACD, SLC66A1, EMC9, PSMD4, TMEM160,
ASL, COQ4, PUSL1, RPUSD1, MRPS12, NME4, TP53I13, CSNK1G2, DPM2, DPP3, MRPS18A, RHOT2, BSG, TMEM141, GNL1, PSMB6, CHMP6, PLEKHJ1, MCRIP1, MRPL40, SMIM29, DRG2, PRELID1, SGTA, ARF5,
NAA80, GET3, LRWD1, TUFM, ERI3, GFER, NDUFB10, MIIP, USP5, ABHD12, TFPT, MECR, MRPL55, GPX1, PPP1R16A, PEPD, NOL12, ZFAND2B, WRAP73, URM1, MPND, BABAM1, ZMYND19, R3HDM4, ENKD1,
RABGGTA, PPM1J, POLD2, CLTA, MRPL11, SNRNP25, HACL2, SCAMP3, PIH1D1, PTPA, SLC25A10, CCHCR1, AGPAT2, PPP2R1A, HGH1, CD2BP2, ADCK5, PIERCE1, SLC27A4, PAM16, RPL18, ALG1, PPAN, ADRM1, SLC52A2
